Organism: Homo sapiens
Source: Harmonizome dataset Allen Brain Atlas Prenatal Human Brain Tissue Gene Expression Profiles
Set type: tissue
Association: gene-tissue associations by differential expression of gene across tissues
Measurement: gene expression by microarray

High expression (566):
CENPVL1, ABCA13, NNAT, RIMBP3, TEX29, USP11, ISL1, SRP14, RPS6KA5, TAC3, PAGE1, SOCS2, RYBP, IGFBP4, ZMYND8, MCHR1, LOC100507530, DRD1, DNAJC11, PROK2, GPR19, DYNAP, NDN, TARDBP, CNTROB,
TSPYL4, RARB, ASPDH, STOX2, RGMB, KRT15, ABCA10, RFPL4A, FBXO6, WDR82, NREP, CXCL14, NALCN, ZNF22-AS1, SAYSD1, LHX8, SPSB2, DGUOK, ABCC5, METTL17, COX7A2L, RXRG, NBPF22P, SERTAD4, BRS3,
NTN1, BCL11B, LAMC2, GABPB1-IT1, MRPL48, POPDC2, WNT7A, XCL2, CPLX4, PDYN, NIPAL3, RDH10, NCOA1, GALP, NPRL2, PKIG, SH3BP5, SIX3, NPY1R, WDR25, DCC, MORN4, OR4M1, CHMP7, MOCS3,
DLX5, LOC51145, PBX3, PDE4B, TRPM8, FGF19, MADCAM1, C6, NAIF1, SALL4, GSX2, ST6GALNAC5, GTF3C4, ZBED1, NTRK1, CMPK2, MACROH2A2, SLC25A17, TAF4B, PAN2, MFF, CCND1, XCL1, MAGED4B, FRMD5,
LRMDA, IFNGR2, KCTD1, TEKT2, KCNAB3, AKR1B1, TRIM49B, CHCHD4, PRRG4, RAI1, TBX22, TAC1, ILF3-DT, MRPS9, SERTAD4-AS1, PLEKHH2, MRC2, PSAP, TSPAN9, ZNF827, TRIM32, ELP1, DCAF8L1, BMS1P20, TSPAN7,
GDF9, TCAF1, ARHGAP10, RBM23, PCDHB4, MRPL33, IDNK, GBX2, LOC100288570, NOP56, PUM1, FOXP1, NPHP4, SDR39U1, URGCP, GNRH1, H3-5, DRD3, F8A1, DLX6, TTLL9, MGC2889, GPR6, KLF5, CNTNAP2,
CFAP184, GABRG3, CA9, H3-3B, C5orf58, PDP2, JTB, TMEM91, TRDMT1, ULK1, MLLT1, EFHC1, IFT22, NSFL1C, IRF2BP2, CPNE5, AHSG, VWDE, CCDC191, BRD9, CADM1, PSMB4, STRIP2, BEX4, GPR149,
GPR88, TFPT, FOXO1, PLEKHM3, AWAT2, ASH2L, POU2F1, LRAT, EFCAB5, PATJ, UQCC1, FOXRED2, TXNIP, STK26, BEND5, RAB3A, ZNF503, B9D2, GCNT3, BLOC1S4, CHST12, RTL8A, GJB7, ZNF862, HHAT,
IL20RB, IL1RAPL1, ZSWIM6, ATXN3, AMBRA1, SFTA3, ELOA, PLEKHG3, SYNPR, ALG9, ETFB, SEMA3F, ZNF473CR, BBS9, USP22, GPC2, YWHAH-AS1, CENPBD1P, DKC1, ZBED3, FMC1, TRIM49, OVOS1P, MRFAP1L1, RPP14,
CACNG2, CENPS, GPR62, LINC02210, TRMU, SPATS2L, TPGS2, FIG4, BBOF1, RSPH14, EPCIP, SMG7, BSND, LOC100294362, ALKBH4, SLC71A1, NALF2, IP6K1, LDAH, LOC389332, USP30, DNAJC30, MIF4GD, CARM1, ARHGAP36,
ZC3H6, FTO, SCML4, KCNH1, DNAJC8, KPTN, SNAI2, TERF2IP, SEMA4A, VAX1, STX4, NFS1, RBM4, TUT4, RBP1, ZNF835, DND1P2, RNPEP, GABPB1-AS1, TMC2, GAS2L2, GIT2, TUG1, TMEM231, TSR2,
SSR4P1, MPI, LOC100128239, PAIP2B, YIPF3, CYB561D2, TSHZ1, LINC00626, MSANTD1, DLX6-AS1, CTU1, HAR1A, SYCP2, TACC2, LHX6, TBC1D31, THOC3, ACOT12, ACVR2A, SCN5A, NRIP1, NPY5R, MTRR, P3H4, ZNF513,
RGMA, MZF1, C8orf33, ZIC3, U2AF1L4, LOC283861, MGC39545, MAGED1, LOC441204, PTMA, JADE2, LETM2, EBF1, BOLA1, NFKBIL1, WDR73, GALT, NPFFR2, NELL1, EID2B, ISG20L2, DOCK11, PEG10, PDRG1, SLX4IP,
PCGF1, ACTB, PSMC3IP, UBE2I, PHF8, KRT25, UNC79, STPG4, FCHSD2, CDC37, DHRS13, DES, PI4KB, ZBTB20, YJU2, PARP3, CYP27B1, COX19, KLKB1, TEX264, TOR2A, SH3RF1, ACAP1, DBIL5P, GPAA1,
BRDT, WDR33, CMTR1, KDM2A, SMARCE1, FBXW4, CNTNAP4, RTL10, QRFPR, MYOC, DNTTIP1, LMAN2L, RAB3C, RANGRF, DNAJB12, TMEM205, TKFC, COQ10A, IFT54, PTOV1, TSHZ2, HIPK3, CLPP, AKIP1, DMAP1,
RIBC1, PSME3IP1, PACRGL, DNAJB6, FGF10, EIPR1, ACTG1, GRK2, PPP3CA-DT, TMTC1, MAEA, MRPL24, HYI, IFT46, SEC23B, RPL27A, TFPI2, EPHB1, RAE1, THRB, NIF3L1, XYLT1, TOMM40, LOC100289361, TMEM39B,
LOC154761, LINC00324, DPYSL4, UPF3B, ZNF521, FZD5, KCTD8, ATAT1, PRKCH, LRPAP1, GALNT2, GSTM2, CIRBP, POLR1C, BUD31, CEACAM6, CBX3P2, SELENOH, LINC01556, IK, MYOM2, CFAP410, CDH9, NBPF1, LHFPL4,
HDHD3, FAAP100, WNT2B, TMEM115, MECP2, AGAP4, NRXN3, IGSF22, ZCCHC18, KCNF1, NXF1, ZSCAN12, PRPSAP2, DMTN, LRCH3, NRP2, DHX36, UBE2J2, ZNF684, EIF2AK4, LOC100287525, PELO, ZC3H18, CEP250, CSTF3,
TTC17, COQ2, KAT14, LCN8, NKIRAS2, FAAH, BCL9L, HSD17B2, SLC35H1, ACTR1B, NSMCE1, REV3L, FRY, C6orf132, PLCB2, PTGR3, TMEM106C, LSP1, ARF1, IFT38, RPP38-DT, MBTPS1, ORMDL1, TLE5, GTF2F1,
NIPSNAP1, KHDC3L, ECD, MAPKAPK5-AS1, GLCCI1, NRBP1, ESR1, PITHD1, FAM177B, ZNF397, PTPRQ, AKAP9, CHN2, GSPT2, HP1BP3, LAMTOR1, BRF2, PMPCA, DNPH1, FAT3, COQ5, NXPE1, C19orf44, ARL9, POU3F4,
ZNF500, PRPF8, ADAM2, PAAF1, KNOP1, SNIP1, KLHDC4, HDC, IQCF2, KANSL3, FYN, IL12RB2, PTCH1, MATCAP1, LOC100130331, BANK1, PDE5A, QNG1, TMEM203, TCERG1L, MMP12, CDC26, SLC7A5P2, PRRC2B, KLHL22,
EFCAB12, GUCY1A1, DDR1, LMO4, FAM163A, DUSP26, TFDP1, HOXB5, IP6K2, LINC00667, TNFRSF9, LCMT1, SYT10, TMEM43, RPP25, NPPB, SAG, DDX17, LOC642661, USP19, FOSL2, ZNF767P, CD200, C5orf15, TEX14,
LYPD4, TM2D3, CELF6, TXNDC11, ARIH2, VPS45, OPN5, POTEKP, UBXN11, SNHG14, SLC35F3, TAF6L, OR9Q1, PNMA8A, DNMT3A, SDF2

Low expression (483):
UGGT2, HTATIP2, FXYD6, CYB5A, CBS, ASIP, ADGRF3, HHIPL1, ACOT9, CD163, UGP2, GDPD4, CADM2, RASIP1, ECHDC3, KCNMB1, NRN1, TNFAIP8, MCUR1, RAB29, ID2, SPMAP2, LOC440434, ACAT2, SLC12A2,
GATAD1, CASTOR1, CDADC1, METRNL, REEP2, LINC00307, FZD7, TRIM61, SLC6A9, CHRD, NBEAL2, SLC44A1, PEX2, ELK3, CLEC10A, AMT, C1orf53, TMEM214, SMYD2, PAOX, WWC1, RAB41, LGALS12, GGCT, CCL16,
PRODH, PTPRZ1, FAM241A, FUCA2, SPMIP8, LOC199882, MC3R, LSS, ADCYAP1, KRTAP13-4, PSTPIP1, CCND3, KTN1, ADAMTS8, E2F3, PP14571, SLC22A10, PHACTR2, TEN1, MIR9-1HG, MGST3, GBGT1, VRK2, RHEB, TRPV2,
IQCF3, SERPINA11, TMEM120A, ANTKMT, SPATA31J1, TMEM174, MAN2A1, TRPC2, TMEM87B, NHSL1, OSBPL6, LOC729680, PLAG1, CD300A, MST1R, HYCC1, CARMN, TMEM163, DHCR24, CD3D, LOC440934, TBK1, ANO6, RAB3IL1, OR1F1,
HECA, PLA2G2A, DOK1, ACCSL, CSRP1, STEAP4, MYO1H, AIRE, PLCD3, PRR15, OLFML2A, TASL, ETV5, MAF, TNFRSF12A, LAP3, KLF10, PCK1, HDAC9, ITGA7, OR2A14, FAM180A, ANKRD9, FADS6, MYH15,
TEAD3, DENND3, ST8SIA5, DSCC1, TMC5, RHEBL1, CTNS, MUC16, B3GALT4, TMEM140, CYSTM1, ABCD2, SASH3, ARHGEF3, RBM33, YAF2, LAMP2, ALDH3B1, LOC284009, MS4A8, RAP2A, NTAQ1, ZNF800, PPP2R5A, NR2F2,
KIF12, KCNH3, LMNTD2, NDUFS5P7, SLC6A4, GHDC, OSGIN2, NIBAN1, PROS1, LZIC, S100A4, IL10RB-DT, NOD1, FAHD1, SPPL2A, PIERCE2, TANGO2, TMEM219, MTIF3, CALML4, LRIT2, CRYGD, KIR2DL4, FRMD6, CD37,
P2RY6, OR5L2, CD58, LONP2, UTS2, QTMAN, MMP28, CAV1, TBXT, FCN3, MT1F, PRY2, FKBP6, BLVRA, TJP1, JPH2, BROX, LOC90246, SERINC4, MRGPRX4, ARHGAP9, FUT3, FABP7, LARGE2, NAGLU,
FGD2, PLEKHO2, MYOZ2, GCM1, KRTAP27-1, SPACA1, MIOX, BLVRB, OR2M3, CRIP1, ANXA7, DHRS9, GRHL2, TOX3, CTSC, MT1B, OLFML2B, WDR87, CIROZ, STARD8, YES1, MYO5BP2, LOC100130071, LTA, LRRC30,
DPH3, OSBPL7, EPSTI1, MPEG1, FAM181B, RAB11FIP5, RMDN1, SLC17A4, TSLIG3A, PLAC9, EVA1B, RFX4, PLCXD2, MYO7A, MICALL2, NFATC4, EGLN3, LOC440895, MMP15, CABS1, VN1R64P, LILRA1, LCT, MUC21, POLR1HASP,
CYP4B1, VAV2, WDR86, TNXB, TAL1, HOXA-AS2, LILRA4, DEFB129, HSPA4L, SLC25A51P1, HBE1, KRT14, FMOD, OR51G2, CCDC158, PLAC8, NAGS, INSIG1, ALDH3A2, GK3, SOX5, STX2, SNX14, KRT1, KRT16,
ADGRG3, TMEM114, GPX1, GPR156, MYOG, FAM9B, CXCL3, TMED5, ZBTB20-AS1, ZNF441, KRT39, EN2, ZNF385A, KRTAP17-1, LY6G6E, COX7B2, FBXL8, LRRC39, PRCP, AQP7P1, RAB7B, CXCL17, SIRPB1, CKM, EMX1,
LTBR, PTGER2, SLFN12, FER1L5, SLC17A3, GNG5, LIMCH1, ALDH1A3, ABI3, MMS19, HERC6, SWAP70, LOC113230, SGPL1, CEMP1, CCDC192, RARG, LGALS14, TSPO, CSTL1, CORIN, C3orf85, AVEN, TRPV5, GFRAL,
HAP1, CAV3, HMGCS1, CTBS, ZNF30, SVEP1, PDLIM4, LCNL1, WDSUB1, GPR50, KRTAP5-11, NEUROD1, CALHM3, AKT3, THOC7, INKA2, ALDH1L2, TG, VENTX, ACTG2, UQCRBP1, F13A1, KRTAP4-5, B3GNT6, NCALD,
OR5K3, HSD17B11, RHCG, FLCN, MARCO, ARSF, CCL3, GGTA1P, NIPSNAP3A, EHD2, KRTAP25-1, ICAM1, CSH1, RSPH6A, NKX2-6, NOS3, NEUROD2, EMID1, UMODL1, MAGEB1, QRFP, OR13C4, ZBTB8OSP1, EIF5A2, AEN,
COL27A1, IRF7, RHPN2, LOC100289060, GJA1, GLMP, PHLDB1, PRDX4, SLC75A1, FAM194C, BEST2, ZNF579, INHBC, NPSR1, IL25, USH1C, TRMT13, ITGA5, PRPH, WDR81, SPATA12, HGC6.3, SSR3, ADGRG5, MARVELD3,
YIPF6, ZBTB7A, ANGPT4, CLDN11, DBI, TAPBPL, NPFFR1, AOC3, SERPINF2, PYGM, HR, COG5, SELPLG, ZNF205, CCN4, ZDHHC2, CALML6, LOC131055, BHLHA15, ZNF83, CHMP4C, SEC31B, MLKL, NEAT1, CCDC78,
PPIAP26, RS1, KCNQ1, DEFB136, PLD1, ITPKB, SLC30A1, SPRR2A, PTPRK, COL11A2, PTF1A, FEZ2, PRM1, IER5L, MLNR, UBXN8, AMELY, TXNDC17, GPX1P1, NRBP2, SLC26A4, LCE2B, SOCS7, PON1, USB1,
OR13A1, ASB18, CYP11A1, RNPEPL1, TGFBR2, NPHP3, PNPLA5, C1orf116, DEFB132, CLOCK, SEC16B, LOC613038, RGSL1, EPHA1, CYP51A1, IL37, HHLA1, POU4F1, HMGB4, ZNF296, CARNMT1, C8orf58, TMPRSS11F, SLC30A2, INCA1,
DPH3P1, CFP, ZMYND15, GZMB, EIF1AY, IAH1, SELE, MT1G

Gene set: medial portion of the shell
